ETNK1 (Homo sapiens): relations recorded in curated interaction databases

ETNK1 interacts with ABCA2 (BioGRID) [PMID 33961781]; ACAD10 (BioGRID) [PMID 26344197]; BRD3 (BioGRID) [PMID 30554943]; CAMLG (IntAct/BioGRID) [PMID 32296183]; ETNK2 (BioGRID) [PMID 33961781]; EVA1C (IntAct/BioGRID) [PMID 28514442]; GJA10 (BioGRID) [PMID 33961781]; LRRN2 (IntAct/BioGRID) [PMID 28514442, 33961781]; NAPRT (IntAct/BioGRID) [PMID 28514442]; NASP (IntAct/BioGRID) [PMID 28514442, 33961781]; NOCT (IntAct/BioGRID) [PMID 28514442]; PCDHAC2 (BioGRID) [PMID 33961781]; PNLIP (IntAct/BioGRID) [PMID 28514442, 33961781]; PRKN (BioGRID) [PMID 35509820]; RBCK1 (BioGRID) [PMID 35831314]; SGTA (IntAct/BioGRID) [PMID 32296183]; SGTB (IntAct/BioGRID) [PMID 32296183]; SLC18A1 (IntAct/BioGRID) [PMID 28514442]; SLC51B (IntAct/BioGRID) [PMID 32296183]; UBQLN1 (IntAct/BioGRID) [PMID 25416956]; UBQLN2 (IntAct/BioGRID) [PMID 32296183]; VIRMA (BioGRID) [PMID 29507755]; WDTC1 (IntAct/BioGRID) [PMID 28514442, 33961781].